# granular component

Organism: Caenorhabditis elegans
Source: Gene Ontology annotations
Aspect: cellular component
Evidence codes: IDA direct assay

A structure found in the nucleolus, which contains nearly completed preribosomal particles destined for the cytoplasm.

Genes annotated directly (1):
- nucl-1 (Nucleolin homolog 1): located in, IDA PMID:36329008

Identifier: GO:0001652
Parent terms: is a cellular anatomical structure; part of nucleolus
